Abnormal Cerebral Aqueduct Morphology MP:0005537
Mus musculus, Enrichr library MGI Mammalian Phenotype Level 4 2024

Set type: genes associated with a phenotype
Resource: http://www.informatics.jax.org/

Genes (14):
- Htt (huntingtin)
- Uchl5 (ubiquitin carboxyl-terminal esterase L5)
- Myh10 (myosin, heavy polypeptide 10, non-muscle)
- Hnrnph2 (heterogeneous nuclear ribonucleoprotein H2)
- Dlg5 (discs large MAGUK scaffold protein 5)
- Nek1 (NIMA (never in mitosis gene a)-related expressed kinase 1)
- Foxc1 (forkhead box C1)
- Erbb3 (erb-b2 receptor tyrosine kinase 3)
- Rnd3 (Rho family GTPase 3)
- Myo9a (myosin IXa)
- Hydin (HYDIN, axonemal central pair apparatus protein)
- Mks1 (MKS transition zone complex subunit 1)
- L1cam (L1 cell adhesion molecule)
- Napa (N-ethylmaleimide sensitive fusion protein attachment protein alpha)
